TLX1 (T cell leukemia homeobox 1)
Homo sapiens, ChEA3 tissue library, innate immunity

Content: genes co-expressed with the factor in samples of this tissue

Co-expressed genes (300):
KLRG2, SOX18, SAPCD2, TCF15, CPNE7, LAMC3, NEFH, MAGEA4, ACTL8, KCNG3, CTC-360G5.8, NPW, ABC7-42404400C24.1, EPHA8, SP7, SYT15, RP11-433O3.1, MAGEA5P, MRPL50P2, SHE, CBS, MEIOB, JAG2, KIF26A, GLP1R,
SDHDP2, RP11-1012A1.7, RP11-137J7.3, NPM1P10, PFAS, NT5DC2, RP5-877J2.1, PACSIN3, NEFHP1, CDH5, PGA5, RPL13P, RP13-1032I1.10, HMGN2P15, RHOT1P3, RPL23AP6, GNPNAT1, TMEM52, LDHAP7, MDM2, B4GALNT3, DUSP9, SNRPEP4, COMMD3-BMI1, UBE2SP1,
POLR3G, MYBBP1A, RPL23AP29, LRPPRC, OR7E39P, NEUROG3, IGF2BP1, RPSAP70, MYC, LRRC4, ABCC4, RP11-331F4.1, HSPA8, EMILIN3, CLUH, DNAAF3, E2F2, RPS7P9, TRAP1, SEMA3G, PSMC4, TDRD10, RP11-384C12.1, TNNC1, DHFR,
TERT, DNAAF5, RP13-444K19.1, RP5-1121H13.1, IPO7, NOLC1, RPL36AP55, TRIM71, MEIOSIN, PTGER3, POLR1A, SLC22A31, EIF5A, SNRPFP1, IGF2BP3, IPO4, TTLL12, EEF2, RAC3, AC021021.1, GSPT1, SOCS2P1, RP11-831H9.11, DDX21, EPCAM,
NPM1P48, TEAD4, PYCR1, HSPE1P3, ODC1, EEF1A1P5, AHCY, SCN5A, RPL12P38, PAICS, FASN, CHRD, PGA4, OR1F1, HNRNPUP1, SACK1B, NOC2L, PLD6, SLC7A2, ANAPC1, PSME3, EEF1A2, HAPLN4, PRRX2, SIGLEC12,
PDCL3P3, AC019129.1, KB-1396H2.2, NPM1P45, CKS1BP3, NDC1, PLK1, LMNB2, PARP1P1, CDC25A, ALDH18A1, RTN4RL1, CABLES1, COA7, FAM81A, RP11-432M8.19, ADRB1, HSP90AB2P, TSLIG3A, EIF4G1, RPS23P2, CCDC86, PDCD11, WDR3, PA2G4,
ATAD3A, GCNT1, DHX33, URB1, FERMT1, RP11-700P18.1, RP11-419N10.5, PRMT5, PLEKHH1, EIF3C, SORD, NOP14, RCC1, RPS2, PRPF8, NOC3L, C1QBP, SERTM2, INTS13, WDR36, ZC3HAV1L, RP11-643N23.1, GART, GEMIN5, AKR7A3,
MTHFD1L, ERCC2, LIN28B, MRPS27, RPL19P11, CPOX, PRPF19, GUF1, RP4-777G9.1, SLC16A7, KHSRP, PRMT3, LRFN1, TMEM201, MTUS1, CCT6A, RPP25, CSE1L, CARNMT1, DNAJC11, EIF3B, FGFR4, CFAP97, TIMD4, RP5-862P8.2,
MRPL30, SYNCRIP, TCP1, TCOF1, CAPRIN1, MTCO1P14, NAA15, RPL27AP8, RP11-1042B17.1, MAPK12, CLPX, BMI1, THPO, MTAP, IPO5, MCCC2, MCM10, FKBP4, NPM1, SLC35F2, GMPS, DDX18, PSME4, PIERCE1, RP3-323K23.3,
ALG1L7P, SASH1, ZNF887P, RANP1, TMEM97, RFK, TOMM70, KCNJ12, EEF1A1P34, PPP1CC, CS, KREMEN2, HEATR1, CAD, NEK2P2, NLN, HSPA9, MEIOC, RP11-424C20.2, C12orf56, VDAC1, ALDH1L2, MAGEA2B, PGAM5, SLC38A5,
NID1, ABCE1, NAT10, POLR1B, STK25, RPL17P25, RPL36AP21, CTC-444N24.9, EIF4H, SENP3, RP11-95P9.1, GDI2, HNRNPAB, CARM1, MTHFD1, PTBP1, B9D1, HSPD1, SCO1, RPS15AP17, CCT7, TFDP1, MEIS3P2, INCENP, RP11-83M16.3,
KCNQ4, TWNK, MCM4, EI24, TSR1, PRKDC, NOP9, RPL14, PI16, ZSWIM5P2, HNRNPA1P57, CCDC8, GUCY1A1, ELAC2, MGAM2, FBL, DLAT, XPO4, MBLAC2, MKI67P1, SLC19A1, LPAR3, MRPS35, GOT2, RP11-889L3.4
